tretinoin
Mus musculus, DrugCentral

Targets (9):
- Crabp1 (cellular retinoic acid binding protein I): pKd 9.4; cytosolic other
- Crabp2 (cellular retinoic acid binding protein II): pKd 8.7; cytosolic other
- Ido2 (indoleamine 2,3-dioxygenase 2): pIC50 4.54; enzyme
- Rara (retinoic acid receptor, alpha): pKd 7.82; transcription factor
- Rarb (retinoic acid receptor, beta): pKd 7.89; transcription factor
- Rarg (retinoic acid receptor, gamma): pKd 7.74; transcription factor
- Rxra (retinoid X receptor alpha): pKd 6; transcription factor
- Rxrb (retinoid X receptor beta): pKd 6.51; transcription factor
- Rxrg (retinoid X receptor gamma): pKd 6.46; transcription factor
